# acute leukemia

Organism: Caenorhabditis elegans
Source: Alliance of Genome Resources disease annotations
Evidence codes: IEA electronic annotation

A lymphoid leukemia that occurs when a hematopoietic stem cell undergoes malignant transformation into a primitive, undifferentiated cell with abnormal longevity producing large numbers of white blood cells to be produced and enter the blood stream.

Associated genes (1):
- unc-62 (Homeobox protein unc-62): implicated via orthology, IEA based on CUP9 (Sce)

Further genes annotated to more specific terms (177):
cyp-13A12, poml-4, cyp-13B2, cyp-35A4, C56G3.2, ced-9, pax-2, egl-38, cyp-35A5, mrp-7, wht-2, cyp-13A6, wht-6, F56A4.4, cyp-33D1, cyp-33C6, rpl-5, cyp-13A1, hil-5, cyd-1, cyp-13A8, gpb-1, pag-3, rig-6, rpl-11.2,
cyp-36A1, pgp-14, pgp-9, gst-1, cyp-33C3, jmjd-3.2, gst-10, sta-1, C45B11.6, exc-15, cyp-34A9, W01C8.5, cyp-33C7, mrp-1, C48E7.6, cyp-33E1, cyp-13A11, lin-12, daf-18, cyp-35A3, bcl-11, dkc-1, poml-3, utx-1, tag-290,
mrp-2, pgp-2, cyp-35B1, rcs-1, cyp-34A5, mlt-11, ZK1240.3, cyp-35A1, mec-6, F43C11.8, ceh-63, cyp-33B1, cyp-13B1, rpap-3, mes-2, cyp-33C4, dot-1.2, hda-3, cyp-34A6, cyp-25A3, cyp-13A10, rpl-10L, snr-6, ZC443.1, gsr-1,
pgp-7, cyp-14A5, cyp-33A1, cyp-33C8, dot-1.3, rpl-11.1, hxk-3, abl-1, dhfr-1, pgp-4, cyp-34A7, ver-1, zig-4, wht-5, cyp-34A1, cyp-25A4, W01A11.1, cbp-1, cyp-34A10, gst-23, cyp-35D1, ZK1240.9, pgp-1, cyp-35B2, cyp-23A1,
ercc-1, cyp-33C2, jhdm-1, D1053.2, tes-1, ztf-16, wht-4, cyp-33C1, wht-1, C01G5.5, cyp-34A2, cyp-33E2, hmg-11, ces-2, cyp-13A2, F53F1.2, cyp-13A4, gpi-1, gst-25, hil-4, cyp-13A3, gst-41, wht-8, ZK1240.2, cyp-14A3,
hil-6, pgp-5, gpx-3, F56A4.3, hap-1, mthf-1, npp-10, tag-123, npp-14, cyp-35B3, hda-1, C28G1.6, hxk-2, ZK1240.1, cyp-33C9, cyp-33C11, Y55F3BR.2, xpd-1, Y45G12C.3, cyp-33D3, cyp-35A2, hil-3, trt-1, pgp-8, pgp-12,
tyms-1, zag-1, dach-1, poml-2, pgp-6, sli-1, C07D8.6, cyp-13A5, let-60, dot-1.1, cyp-34A8, cyp-13A7, dot-1.4, cyp-33C5, cyp-35C1, metr-1, glp-1, pgp-3, gsa-1, dot-1.5, mtrr-1, dpyd-1, F59F5.3, cyp-33C12, hda-4,
cyp-14A2, bet-1

Identifier: DOID:12603
Synonyms: stem cell leukaemia; stem cell leukemia
Parent terms: is a lymphoid leukemia
Child terms with annotated genes: acute lymphoblastic leukemia (172); acute biphenotypic leukemia (6)
